ELMO2
Homo sapiens, Harmonizome dataset Pathway Commons Protein-Protein Interactions

engulfment and cell motility 2. The protein encoded by this gene interacts with the dedicator of cyto-kinesis 1 protein. Similarity to a C. elegans protein suggests that this protein may function in phagocytosis of apoptotic cells and in cell migration. Alternative splicing results in multiple transcript variants encoding the same protein. [provided by RefSeq, Jul 2008] (NCBI Entrez Gene Database, 63916)

Link: http://www.ncbi.nlm.nih.gov/gene/63916
Set type: interacting protein
Association: protein-protein associations from low-throughput or high-throughput protein-protein interaction data
Measurement: association by data aggregation

Genes (451):
MYO1F, ACOT8, XRCC5, IPO5, SCCPDH, ATP2B2, PRKACA, SYNJ1, CKAP4, TEC, IPO9, WIPF2, SLC25A12, CSRP1, DOCK1, KHSRP, RARS1, SLC1A5, CBLB, TAB1, HNRNPD, DIAPH1, CARD9, HSPA9, PPP2R2A,
TNPO1, GNAS, RPS6KA2, IDH2, ATP6V1A, ARHGEF7, CLGN, ODR4, MAP4K5, HSP90AB4P, NONO, HAT1, PIK3R3, TARS1, HNRNPH1, SUN2, ATG7, PIK3CB, NCKAP1, RPS6KA1, XPO4, ARAP1, EIF3H, PSMD11, MYH9,
EIF4G3, ILKAP, FASN, PTPN18, POLD1, CUL4B, ALDH18A1, ARHGEF2, DNAJA2, NOMO1, SH3PXD2A, FDFT1, VPS35, COLGALT1, ATP1A1, GRB2, HSP90B1, PPP1CA, SEC23B, CCT3, PFKP, ACTN4, NUCLEOLIN, GNAI2, PLS1,
XPO1, GNAO1, HSPD1, ERLIN2, ARHGAP20, GAREM1, ATP2B3, ATAD1, GIT1, CAND1, ITGB2, MOGS, INPPL1, PPP1CB, PRKACB, EIF4G1, HADHA, SCFD2, YWHAE, ACLY, TUFM, SHC1, ZMPSTE24, FRS2, UBC,
FKBP8, SLC25A13, RHOG, STXBP2, PSMD2, NDUFS1, PPP5C, PHGDH, PSMD12, GNAI3, SRPRA, CCT7, WIPF3, NCKAP1L, ACTN3, PSMC3, PTPRJ, AGPAT5, DARS1, IKBIP, SOS1, GAREM2, DCTN2, CARS1, PCBP2,
ZWILCH, CORO7, TSG101, PPP1CC, ADK, SLC25A24, PPA2, MSH2, SH3PXD2B, PTK2B, PPP2CB, ACTG2, SF3A1, CTPS2, PDHA1, IDH1, CYRIA, GARS1, GAB2, XRCC4, EEF1G, SH2D5, PABPC3, NIBAN1, AARS1,
EEF2, CYFIP2, PSMD7, SERPINB8, EIF4A1, OGDHL, AHCY, DNM2, ASAP2, ATP1A4, CPSF6, DNAJC9, PIK3CA, AGER, GART, LPCAT2, KIRREL1, PSTPIP2, TPP1, PAICS, LANCL1, KPNB1, FAU, YWHAG, PRKAG1,
ASAP1, LPCAT1, PTPN11, UQCRC2, BCR, PRR4, YWHAZ, NCSTN, HSP90AA2P, CYRIB, OGDH, KHDRBS1, KCTD12, HADHB, SLC25A6, RBBP6, IMMT, ATXN10, M6PR, WASL, PLCG1, ACTN2, DNM1, HSP90AA4P, IGF2BP1,
SCAMP3, NISCH, BABAM2, RADIL, CSE1L, WASHC5, CAPN2, YWHAB, IPO7, COPB1, PSMC4, PDHB, CSK, NSF, SFXN3, LMAN2, SLC7A5, SCYL1, ATP5F1B, CTPS1, PIK3C2B, PABPC1, HSP90AB2P, IRS2, RPLP0,
UBA7, ALDH2, ATP6V1H, IMPDH2, AFG3L2, RNH1, PIK3R1, AP3B1, GFPT2, QARS, SQOR, TMPO, HSP90AB1, EIF3F, RBBP4, CLTC, KIF5A, ESYT2, ATP6V1B2, ACTN1, TUBB1, CNOT3, LCP1, ALAD, EPS15L1,
CHI3L1, DHCR7, CAMK2D, CUL4A, CD2AP, PPT1, GRK2, EIF3B, STAMBP, AP2B1, COPB2, HNRNPM, PABPC4, PSMD3, CCT8, RPS6KA3, ATP2A2, PSMD14, TTYH2, CNOT11, GNA12, CCT6A, NRDC, PLOD1, GNAL,
DDOST, CAPZA1, PPM1B, DYNC1I2, SPINDOC, CPT1A, DNM3, ACTG1, TRAP1, TRIM28, DLST, BAG6, ATP2A3, ERGIC3, PTPN12, SH3BP1, MAP4K3, DNAJA1, NPM1, DPYSL2, IPO8, ATAD3A, HEATR3, DHX9, SLC25A5,
PRKCD, DNM1L, SERPINH1, PIK3R2, TIMM50, HACD3, NCAPG, KARS1, RAC1, HSP90AA1, TUBAL3, ATP1A3, TRIP13, OLA1, DHCR24, SOS2, MAPK1, KLC1, ESYT1, EXOC5, UBA1, ATP1A2, EEF1D, ATP2A1, VARS1,
MYO1E, PSMD13, PDCD6IP, BUB3, AP1B1, TUBB3, PRMT5, COPE, SLC3A2, PSMC5, DDB1, GRK3, SEC63, SART3, DOCK4, COPG2, VCP, GFPT1, SURF4, TECR, GMPS, DHX15, MARS1, WDR77, CANX,
APEH, CTTN, ERLIN1, IARS1, PRKDC, CDC37, RNPEP, TUBB8, EIF3D, CSTF3, EIF4A2, CSDE1, WDR44, SLAIN2, HARS1, LARS1, SYNCRIP, DOCK5, YWHAQ, KIF5B, MCM4, RRM1, IKBKG, EGFR, SNX18,
GAB1, XRCC6, VDAC2, MYCBP, KTN1, PRMT1, LRPPRC, ATL3, HNRNPR, ABCD1, IRS1, WIPF1, XPO7, PLS3, ATP4A, MCM2, TNPO2, GALK1, PSMC6, ARHGAP12, PLAA, XPOT, GNA13, COPG1, CAP1,
MTA2, FGD6, HUNK, HGS, PIK3AP1, VAV3, ERRFI1, UBE3C, ALDH1L2, SIRPA, CCT2, MCM6, CYFIP1, YWHAH, PCBP1, PDIA6, FAR1, PSMD1, RAC2, ATAD3C, IKBKB, DOCK8, KIF5C, PSMD6, STAT3,
ATP2B1, ATP2B4, AIMP1, OTULINL, DYNC1LI2, CAT, WDR6, SDHA, USP15, IRS4, COPA, CNOT10, ARHGAP4, EFTUD2, PFKL, TUBB4A, LRRC8C, FAF2, CBL, GNAT3, NEK9, PLIN3, BZW2, OPLAH, CCT5,
SMARCB1
